# autophagosome-endosome fusion

Organism: Canis lupus familiaris
Source: Gene Ontology annotations
Aspect: biological process
Evidence codes: IBA biological aspect of ancestor; IEA electronic annotation

The process in which an autophagosome fuses with an endosome to create an intermediate autophagic organelle called amphisome.

Genes annotated directly (1):
- RUBCNL (rubicon like autophagy enhancer): involved in, IBA; IEA

Identifier: GO:0061910
Parent terms: is a vesicle fusion; part of macroautophagy
